GO term: fructose transmembrane transporter activity
Species: Macaca mulatta
Database: Gene Ontology annotations
Description: Enables the transfer of fructose from one side of a membrane to the other. Fructose exists in a open chain form or as a ring compound. D-fructose is the sweetest of the sugars and is found free in a large number of fruits and honey.
Identifier: GO:0005353
Synonyms: fructose permease activity; fructose porter activity
Parent terms: is a hexose transmembrane transporter activity
Child terms with annotated genes: fructose:sodium symporter activity (1)
Aspect: molecular function
Evidence codes: IBA biological aspect of ancestor; IEA electronic annotation

Genes annotated directly (1):
- SLC2A5 (solute carrier family 2 member 5): enables, IBA; IEA

Genes annotated directly: enables, IEA (5):
SLC2A2, SLC2A9, SLC2A11, SLC2A8, SLC2A7

Further genes annotated to more specific terms (1):
SLC5A10
